Disease: non-syndromic X-linked intellectual disability 105
Species: Saccharomyces cerevisiae S288C
Database: Alliance of Genome Resources disease annotations
Description: A non-syndromic X-linked intellectual disability characterized by borderline to moderate intellectual disability, variable poor or absent speech, and behavioral problems that has material basis in hemizygous mutation in the USP27X gene on chromosome Xp11.23.
Identifier: DOID:0112036
Synonyms: INTELLECTUAL DISABILITY, X-LINKED 105; MRX105; USP27X-RELATED CONDITION; XLID105; X-linked intellectual developmental disorder 105; X-linked mental retardation 105
Parent terms: is a non-syndromic X-linked intellectual disability; is a X-linked recessive disease
Evidence codes: IEA electronic annotation

Associated genes (1):
- UBP8 (ubiquitin-specific protease UBP8): implicated via orthology, IEA based on USP27X (Hsa)
